Organism: Danio rerio
Source: Gene Ontology annotations
Aspect: molecular function
Evidence codes: IDA direct assay; IEA electronic annotation

Genes annotated directly (3):
- otc (ornithine transcarbamylase): enables, IEA
- cad (carbamoyl-phosphate synthetase 2, aspartate transcarbamylase, and dihydroorotase): enables, IEA
- gprc6a (G protein-coupled receptor, class C, group 6, member A): enables, IDA PMID:15537883

Further genes annotated to more specific terms (11):
- glra1 (glycine receptor, alpha 1)
- glra3 (glycine receptor, alpha 3)
- glra4a (glycine receptor, alpha 4a)
- glra4b (glycine receptor, alpha 4b)
- gpr143 (G protein-coupled receptor 143)
- nags (N-acetylglutamate synthase)
- ora1 (olfactory receptor class A related 1)
- sesn3 (sestrin 3)
- sesn4 (sestrin 4)
- slc38a9 (solute carrier family 38 member 9)
- slc7a6 (solute carrier family 7 member 6)

GO term: amino acid binding
Binding to an amino acid, organic acids containing one or more amino substituents.
Identifier: GO:0016597
Parent terms: is a binding
Child terms with annotated genes: glycine binding (4); glutamate binding (1); arginine binding (3); L-leucine binding (2); L-DOPA binding (1); L-tyrosine binding (2)
